ST8SIA3 (Homo sapiens): relations recorded in curated interaction databases

ST8SIA3 interacts with ACP2 (IntAct/BioGRID) [PMID 28514442]; AMIGO1 (IntAct/BioGRID) [PMID 28514442]; ATP1A3 (BioGRID) [PMID 33961781]; B3GAT3 (BioGRID) [PMID 33961781]; CANX (IntAct/BioGRID) [PMID 28514442]; DNAJB9 (IntAct/BioGRID) [PMID 28514442, 33961781]; DNAJC16 (BioGRID) [PMID 33961781]; GLB1L2 (BioGRID) [PMID 33961781]; HFE (BioGRID) [PMID 33961781]; HLA-DRB1 (BioGRID) [PMID 33961781]; HLA-F (BioGRID) [PMID 33961781]; ITGB5 (IntAct/BioGRID) [PMID 28514442]; KLRG2 (IntAct/BioGRID) [PMID 28514442, 33961781]; MANEAL (BioGRID) [PMID 33961781]; NCAM1 (HPRD) [PMID 10766765]; NMU (BioGRID) [PMID 33961781]; NRP2 (IntAct/BioGRID) [PMID 28514442, 33961781]; PBXIP1 (BioGRID) [PMID 33961781]; PRKACG (BioGRID) [PMID 33961781]; RPS27A (BioGRID) [PMID 28514442, 33961781]; SLC30A6 (IntAct/BioGRID) [PMID 28514442]; STIM1 (BioGRID) [PMID 33961781]; SUSD2 (BioGRID) [PMID 33961781]; TMEM11 (IntAct/BioGRID) [PMID 28514442]; TMEM59 (BioGRID) [PMID 33961781].
ST8SIA3 interacts with TMX3 (BioGRID) [PMID 33961781]; UBA52 (IntAct/BioGRID) [PMID 28514442, 33961781]; UBB (BioGRID) [PMID 28514442, 33961781]; UBC (BioGRID) [PMID 28514442, 33961781]; YTHDF1 (IntAct/BioGRID) [PMID 28514442, 33961781].